microRNA set: CRD-mediated mRNA stabilization (GO:0070934)
Species: Rattus norvegicus
Database: miEAA, GO Annotations indirect mature

microRNAs (1):
- rno-miR-141-3p
